Glyctk
Mus musculus, miEAA, miRTarBase mature

microRNAs (14):
- mmu-miR-105
- mmu-miR-138-5p
- mmu-miR-150-5p
- mmu-miR-291a-3p
- mmu-miR-294-3p
- mmu-miR-295-3p
- mmu-miR-302a-3p
- mmu-miR-302b-3p
- mmu-miR-302d-3p
- mmu-miR-3110-5p
- mmu-miR-335-5p
- mmu-miR-3471
- mmu-miR-5125
- mmu-miR-5127
